protein localization to meiotic spindle pole body
Nakaseomyces glabratus CBS 138, Gene Ontology annotations

A process in which a protein is transported to, or maintained in, a location within a meiotic spindle pole body.

Identifier: GO:1902441
Synonyms: protein localisation in meiotic spindle pole body; protein localisation to meiotic spindle pole body; protein localization in meiotic spindle pole body; protein location to meiotic spindle pole body
Parent terms: is a protein localization to spindle pole body; part of meiotic spindle pole body organization
Aspect: biological process
Evidence codes: IEA electronic annotation

Genes annotated directly (2):
- CAGL0C02453g: acts upstream of or within, IEA
- CAGL0K08954g: acts upstream of or within, IEA
